Kinase: CDK12 (cyclin dependent kinase 12)
Species: Homo sapiens
Database: KEA3, STRING library
Content: functional partners from STRING

Associated proteins (1109):
MYH8, NCBP1, DNAH9, SENP7, H3C3, H4C15, IPMK, SETD4, TPST2, ARHGAP23, NELFA, HNRNPA0, HUWE1, GTF2H2, SOX14, SOX17, CCNI2, TBC1D26, MSI2, GPR37L1, ODAD4, RIOK1, KLHL11, ERBB2, PPIG,
H2BC5, TBC1D12, PPP3R1, IPPK, TIA1, HNRNPDL, CASC3, MTCH2, STX17, ZP3, MRE11, EHMT2, BPIFB1, CCND2, EPHB2, TAF1L, POU6F2, NPHP3, TAF1, EPHA5, CRIPTO, TBC1D2B, RPRD2, RPL35, KMT2C,
SEPTIN9, CDK2AP1, TSSK2, ADCK5, ADAMTS17, HSPH1, PIN4, PGAP3, HSF2, POLR1D, NIPBL, PPIL1, H2BC13, TBC1D28, SLC43A3, ING1, PALB2, PRKAA1, ACER3, ALKBH8, FTSJ3, BUB1B, GTF2F1, PHF21A, CENPA,
ABL1, PPP2R3C, NKTR, ZNF512B, MYH4, FANCE, MCM3, TMTC2, COL22A1, LSM12, SNRNP70, DDX39A, MCM3AP, SRSF9, SMYD1, SETD7, LTV1, KHSRP, PHLPP1, FGGY, HUNK, FDXACB1, PPIH, SMYD2, GPATCH8,
PRKAA2, EPHB1, EIF4E, SUPT4H1, SNRNP35, CDK13, HSF1, DYRK1A, PYCR3, PDIK1L, TBC1D3F, RNMT, PDCL3, RALY, SETD1B, CWC25, SULT1E1, MED13, PRPF40B, CPSF1, TSSK1B, POLA1, GET4, IGSF21, PSMD3,
MPPED2, MAPK11, LONRF2, CTNNBL1, H3C2, CHD9, SDCBP, ARID4B, POU6F1, MYH9, GK2, LONRF3, RTF1, BRD4, PHF8, CSTF3, SGTB, WDR76, CCNC, GSPT2, POLR2B, SNW1, GK5, MCM2, SLC2A12,
TTC32, RBM24, EXO1, CCNB2, L3MBTL2, PSMB6, KLC4, PPWD1, ATR, UBE2B, JUP, CCNT1, NRAS, TBC1D2, GART, CDK2AP2, THNSL1, H4C5, TFIP11, TTC33, TLK2, DNAAF4, CDK19, GTF2H3, TPK1,
MYO18A, CDK11A, RAPGEFL1, PIM2, CDK20, SLC47A1, RAB2B, CCNI, SGSM2, PSMC2, UBE2A, H2BC6, CCNQ, MED1, CRYGB, SSU72, TMTC4, EIF4E2, MMS22L, INTS4, TESK2, SUB1, TBC1D3H, CHD7, PPID,
CTNNB1, STRN4, SPAG5, ARAF, IFIT1, RAD51B, ZFHX3, PPP6R3, UCKL1, CHEK1, MYH6, IPO9, BARD1, SLC23A3, H3C12, H4C6, TAOK2, DMC1, TCERG1L, SOX10, CDC25B, HNRNPA2B1, EWSR1, UPF1, RNPS1,
BRAT1, HEXIM2, LRRK1, ALYREF, POLR2H, LIG4, NAALAD2, ITSN1, SOX11, ARL16, KMT2D, BRCA1, PSMA1, DDX17, ZGRF1, PPP1R3B, CNTNAP1, SOX8, SRCAP, PPP1R1B, DBR1, KLHL23, AVPI1, CRB2, TCF20,
CISD3, ROS1, PHF6, GADD45GIP1, CCNH, MELK, MAN2A1, FIG4, DDB2, GNB1, MAP2K2, SOX1, SRRM2, H2BC10, NELFCD, KAT2A, MAPK15, HIKESHI, PIM3, CSE1L, CABYR, CDC27, TBC1D9, KATNAL2, RAD54L2,
OR5L1, REEP4, PAIP2, CDC14A, TGFBR1, TMEM63A, STAG3, CCNL1, CDC42BPB, TRIP12, POLE, SYMPK, CDK9, PPIL6, USP14, H3C7, UBE2Z, MAPK6, DDX1, VIT, TGFBR2, H3C1, BPTF, GALK2, HRAS,
TBC1D14, HSF4, PIM1, DAZL, HFE, TRIM24, POLD1, MAPK13, BCCIP, H3C11, CSTF2, MDC1, H2BC26, H4C4, PI4KB, RAD17, H4C8, TRIB3, PHF2, ATP5F1B, REC8, PRKDC, SRSF6, SETDB1, PARP2,
CDK15, NSD2, CHD4, H2BC4, SRBD1, HDAC3, APPBP2, LIG1, H2BC18, SETDB2, CCNA2, CRYBA4, H2AX, ZNFX1, POLDIP3, TBC1D3D, ELOA3P, SF1, H3C15, MAPK14, IKZF3, RANGAP1, SNRPD2, ANP32B, KCTD21,
SOX5, FAU, RIPK4, NASP, ZMYND15, GTF2E2, CDC25A, PPIAL4A, E2F3, H3C14, CTDSP1, KHDC1, MRPS10, STRN3, ALDH1A1, MAGEB5, GRTP1, CWC27, PSMC5, TNK2, LMO3, PPP2R1B, APC, CDC73, H3-3B,
PRMT1, H2BC8, MECOM, NOTCH1, NOXRED1, KLC3, TBC1D3K, HELZ2, CCDC40, POLR2G, CSMD3, H2BC11, TTC19, SETD1A, FOXA1, LIN28B, AR, TOP2A, SENP3, CDC14B, CDK4, TMEM101, MSH6, PPIF, MSANTD1,
SUV39H1, TUSC2, RPS2, INPP5A, EPHA4, FIGLA, A1BG-AS1, ARID2, CCNY, CDK8, KATNAL1, TSSK4, AFF1, PPIAL4F, EPN1, FAT3, CCND3, H3C4, DDX39B, RAD51C, CDC50A, CNOT4, AP3M2, TCEA1, GOLGA7,
PPP6R1, CTDSPL2, PYCR1, CETN3, SOX9, JUN, GCN1, ASH2L, ATXN7L3, EPHB4, CANT1, TOMM34, CCNF, EPHA1, TPST1, POLR2M, MCM9, GALNT17, MINDY1, ATRX, TCAP, TMUB2, POLR2F, BCAS2, PRKAR1A,
ZP2, SETBP1, PRPF40A, EIF3H, MIEN1, ILF3, PFN2, TRA2A, CPSF3, ABTB2, KMT5A, H4C9, NDUFS3, PIK3R1, STIP1, PIK3C2G, DUSP6, PPP2R5A, HNRNPM, KMT2B, MORF4L1, H4C12, EPHB3, DPYSL4, WIPF2,
IFIT3, MED12, MED26, KRT10-AS1, SGTA, EP400P1, NOTCH2, SMG1, FYRD1, MGMT, BLM, BUB3, HEXIM1, DDX5, RRAS2, CDKN3, STARD3, RAD54B, MRPL45, SOX18, SMYD3, EPHB6, GNMT, SLC2A6, GABRA6,
USP6, ERCC6L2, GTF2F2, UBE2U, TP53, ANAPC1, ARID1B, MED31, RRS1, KAT6A, SMARCAL1, CKAP5, SUPT5H, NT5C3B, EXOSC10, MAPK3, CECR2, NSD1, MOV10, FMN2, G3BP2, FBXW7, PARP1, MSH2, DNAJB6,
IGHMBP2, MRM2, ATAD2B, MYC, ZNF496, DIDO1, POLR2K, EPHA3, TNNC2, FOXL1, TAOK1, DNAH10, H4C16, CSNK2A1, SHPK, DNAJC27, ATP8B3, ETS2, IFIT2, PRPF4, HSPA4, ESR1, RHEB, PPIAL4D, TNK1,
RNF40, CHEK2, GPN1, SCAF4, THOC2, PSMC1, CNKSR1, EPHA10, SOX13, HDAC2, CTDNEP1, HNRNPA1, TOP1, WEE1, ELOC, TP53BP1, SMARCA5, MYH11, MAP2K5, H2BC21, IFT88, ATAD2, EP300, MYH10, ASH1L,
ACVR2A, IQGAP1, PSKH1, CDK1, H3C8, CDK16, HNRNPA3, NELFE, NF1, H3-5, HSFX2, POLR2L, MLLT1, MLH1, THOC1, CTU1, PPP2R1A, NLRP5, RAC3, DNHD1, LARP6, CCNG2, RANBP17, INO80, SETMAR,
RAC1, H3-4, POLR2E, SOX12, MYH7B, H3-3A, EPS15L1, MAP2K1, CCNB3, VPS51, EHMT1, TRIB2, PHF12, BTAF1, PSMB3, TBC1D3, ERCC6L, TTC8, B4GALNT4, PHLPP2, SOX7, UTP23, PDS5A, PSPH, SUPT6H,
KDM6B, TCEANC2, CDK17, TBC1D9B, WEE2, H2AC20, CDC37L1, ELOA3DP, BRAF, GTF2H5, PHF11, FKBPL, CDC37, HASPIN, DDX6, SOX2, MTCH1, SMCO1, RPSA, RBM34, AKAP14, H2BC14, POLR3A, SRM, H2BC7,
DUSP23, ACAA1, RAVER1, AKT2, CRK, CDC20, AXIN1, MAP4K4, TSSK6, PBRM1, C1D, BIRC6, HSFX1, DAZAP1, H2BC12L, PCGF5, RPRD1A, ALK, CTR9, EP400, TSSK3, POLR1A, ZRANB3, C1S, CRYBB3,
WDTC1, XRCC6, ATP13A3, HNRNPD, UGGT2, MMS19, PTPDC1, PKMYT1, CT55, MYH7, ARID4A, DOT1L, ZNF606, BBS4, PTEN, USP6NL, RAD54L, NELFB, XPO6, POLR2A, SPCS1, SRSF5, PPIA, LAPTM4B, AKAP13,
UBLCP1, ABL2, GTF2H4, IFIT5, PKDCC, HNRNPC, U2AF1L4, DAZAP2, CCNT2, MAPK4, XAB2, EPN2, EIF3D, RUNDC1, ASF1A, BMP2K, STK35, CTDP1, RRM2, UTF1, CDK3, H2BC12, RBBP5, BRD8, H2BC1,
LRRK2, CLNS1A, FANCI, ROCK1, HELZ, DYNLL2, GSDMB, ELP3, AAK1, TTC16, TFDP3, HSPA8, PPP2R2D, SGSM1, CDKN2D, KRTAP3-3, CRYBA2, NEUROD2, ARID1A, CDC42BPG, ELP1, RBM8A, TMEM87B, SHPRH, EPHA2,
RAB2A, CDK7, KMT2A, VAV2, TBC1D30, NMI, RUFY1, REV3L, TARBP1, URM1, CRYBA1, TRNAU1AP, CKS2, ZNF493, STK11, ATM, EFCAB13, SOX30, BUB1, WDR64, SLC2A10, CCNP, SRSF4, KDM2B, TTC9C,
CDK11B, NOTCH3, OGT, SETD2, PIK3CA, IP6K3, SRSF2, EPS15, H3C10, CDC5L, TMTC3, NOTCH2NLA, UGGT1, GK, ZNF207, KDM7A, EIF3M, LRIG3, MYCN, INTS3, AJAP1, XRN1, OTX2, WDR90, ZNF614,
AFF4, MLLT6, GNAS, ERCC2, EPHA7, KLC2, POLR2C, NIM1K, FBXL20, INPP1, TFDP1, EPHA8, PPP1CB, PIN1, ASF1B, CKS1B, FGFR1, PIK3CB, TTC31, ERCC6, CDK6, CTDSP2, FBXL2, TEF, EIF2S2,
CRYBB1, CCNL2, EGFR, H4C3, EIF3B, ZAR1, TIAL1, RANBP2, EIF4A3, ELOA, HSPA4L, TMTC1, NOBOX, CCNE2, THRA, TBC1D3G, ELL, CHCT1, POLR2D, ELOA2, CCNA1, PMS1, MDM2, CARM1, CCNG1,
TTC24, RNF20, IFIT1B, H3C13, GTF2B, SOX4, SIN3A, SDE2, RPAP2, KLC1, NUP98, ELOB, MAPK12, H1-0, MAPK1, PPP2R2A, BTG1, SUZ12, LGMN, TBC1D3B, SUV39H2, CCNK, FANCL, MYH1, PHF20L1,
FOLH1, COMMD1, SCAF8, RAD21, SSRP1, IPO8, PIK3C2B, RAD51, MEPCE, CCND1, LRP1B, KATNA1, ARHGEF28, BCKDK, SOX15, TEN1-CDK3, TCEA3, RPAP3, RIPK2, CDC42, LEO1, TTC4, ERCC3, LARP1B, MBP,
MEX3C, ADCK2, PPP3CA, TAOK3, CHD8, AKT1, KRAS, GTF2H1, CCNJ, ORMDL3, FANCA, DNA2, H2BC3, CABLES2, IWS1, CNOT3, PTTG2, STRN, CREBBP, EPHA6, RPRD1B, ARCN1, CTDSPL, PHF7, SMARCA2,
TTC28, ZNF217, CDC6, POLR2I, JAG2, H2BC15, THNSL2, EIF4B, GTF2H2C, CCNE1, SPOP, PCF11, MSI1, TMEM63B, FAM120A, PPIL4, PFN1, IP6K2, MAPK7, H3C6, HDAC1, TRIM36, MOV10L1, BMP15, TAF4,
CXXC1, H2BC17, KDM6A, NEK2, ARHGEF18, PIKFYVE, STK40, FNTA, LARP1, SOX21, PLK1, SLC2A8, RAI1, MNAT1, CCNO, ADCK1, ZP4, PPP1CC, EZH2, OR1M1, KIF20A, TBCE, FTSJ1, UNC79, BMX,
FANCD2, SUPT16H, SACM1L, MATN2, SRSF1, LARP4, PPP1CA, CDKN1A, EFCAB14, U2AF1, CHD6, RAC2, RIOK2, EVI2B, SMYD4, TBC1D25, CCNB1, CYB561D1, KAT2B, H3-7, SPAG1, JAG1, EED, GNL3L, PIP4K2B,
TRA2B, JAM2, H4C13, TCEA2, G2E3, RAB12, MARCHF11, IRF2BP2, EZH1, CDK2, MSL3, MPLKIP, WDR48, BRCA2, PPIL2, EEPD1, LARP7, LASP1, SLC47A2, MYEF2, TNS1, CCDC43, MICU2, CDK18, UBFD1,
FANCM, SETX, NXF1, RCAN3, TXK, XRN2, ARL15, PASK, TTC12, DUSP7, ADCY9, INTS6, ITSN2, WDR5, NSD3, SENP6, PMS2, EIPR1, RAD51D, SOX3, H4C14, GRB7, FBXL19, CDK14, HCK,
MEIOSIN, TRIB1, H4C1, KDM2A, SSB, PAAF1, PPP6R2, CENPE, SLC2A13, PRRC2C, EMSY, SOX6, IP6K1, TCEANC, CSTF2T, UCK1, KCNH5, CHD1, H2BC9, PAF1, ZNF512, GAK, UCK2, DNMBP, POLR2J,
NUFIP2, MORF4L2, OLFML2A, HTATSF1, PYCR2, TBC1D3L, RBBP6, PPIAL4G, SRSF10, RPL19, CRB1, GFRA1, ELL2, TP53RK, SMYD5, EFTUD2, H2BW1, H4C11, FOXM1, ORC3, H2BW2, NBEA, SUGT1, CABLES1, CNPPD1,
UBXN7, CCNJL, H4C2, ZC3H13, BCLAF1, RBM15, AKTIP, ZNF2, SMARCA4
